Organism: Homo sapiens
Source: DSigDB
Evidence: text mining of abstracts

Genes named with it (6):
- AS3MT (arsenite methyltransferase): PMID 23750559, 22339537, 23322787, 20532380, 23073540, 21320519
- CDT1 (chromatin licensing and DNA replication factor 1): PMID 23542460, 21918036, 21918036, 21982800, 24870404
- GOSR1 (golgi SNAP receptor complex member 1): PMID 22440634, 22339537, 20532380, 23414340, 23414340, 21798077
- HLA-DMA (major histocompatibility complex, class II, DM alpha): PMID 21601359, 23750559, 21862217, 24187062, 22796411, 23481591
- MMD (monocyte to macrophage differentiation associated): PMID 21601359, 23750559, 21862217, 24536095, 24187062, 22796411
- SRM (spermidine synthase): PMID 20586491, 24626399, 24079539, 24947890, 20593404

Compound: cacodylic acid
